# metanephric macula densa development (GO:0072227)

Organism: Homo sapiens
Source: miEAA, GO Annotations indirect mature

microRNAs (27):
hsa-miR-1207-5p, hsa-miR-1250-5p, hsa-miR-1469, hsa-miR-1909-3p, hsa-miR-3140-5p, hsa-miR-3180, hsa-miR-3180-3p, hsa-miR-3196, hsa-miR-345-3p, hsa-miR-3620-3p, hsa-miR-3960, hsa-miR-4423-3p, hsa-miR-4467, hsa-miR-4479, hsa-miR-4746-3p, hsa-miR-4763-3p, hsa-miR-4790-3p, hsa-miR-5197-5p, hsa-miR-604, hsa-miR-628-5p, hsa-miR-658, hsa-miR-6722-3p, hsa-miR-6816-5p, hsa-miR-6820-5p, hsa-miR-8072,
hsa-miR-877-3p, hsa-miR-885-3p
